Relations of Homo sapiens TMEM135 in curated interaction databases, through Pathway Commons

TMEM135 interacts with ACBD5 (BioGRID) [PMID 34079125]; AKAP1 (BioGRID) [PMID 34079125]; BIRC6 (BioGRID) [PMID 33961781]; H2BC21 (IntAct/BioGRID) [PMID 30021884]; OCIAD1 (BioGRID) [PMID 32877691]; PEX3 (BioGRID) [PMID 34079125]; PXMP2 (BioGRID) [PMID 34079125]; SMPD3 (IntAct/BioGRID) [PMID 28514442, 33961781].